Compound: PD193692
Species: Homo sapiens
Database: Probes & Drugs

Targets (4):
- PSMB8 (proteasome 20S subunit beta 8): biochemical pActivity 7.35
- PUP1: inhibitor; covalent; biochemical pActivity 4.83
- PRE3: inhibitor; covalent; biochemical pActivity 5.38
- PRE2: inhibitor; covalent
